positive regulation of 3'-UTR-mediated mRNA stabilization
Macaca mulatta, Gene Ontology annotations

Any process that activates or increases the frequency, rate or extent of 3'-UTR-mediated mRNA stabilization.

Identifier: GO:1905870
Synonyms: positive regulation of 3'-untranslated region-mediated mRNA stabilization; up regulation of 3'-untranslated region-mediated mRNA stabilization; up regulation of 3'-UTR-mediated mRNA stabilization; up-regulation of 3'-untranslated region-mediated mRNA stabilization; up-regulation of 3'-UTR-mediated mRNA stabilization; upregulation of 3'-untranslated region-mediated mRNA stabilization
Parent terms: is a positive regulation of gene expression; is a regulation of 3'-UTR-mediated mRNA stabilization
Regulates: positively regulates 3'-UTR-mediated mRNA stabilization
Aspect: biological process
Evidence codes: IEA electronic annotation

Genes annotated directly: involved in, IEA (4):
TENT4A RBM24 ARID5A ELAVL4
